Disease: 22q11.2 deletion syndrome
Species: Homo sapiens
Database: GenCC gene-disease validity submissions
Identifier: MONDO:0018923

Genes (4):
- TBX1 (T-box transcription factor 1): supportive (autosomal dominant, Orphanet) PMID:14585638
- JMJD1C (jumonji domain containing 1C): supportive (autosomal dominant, Orphanet) PMID:26608785
- SEC24C (SEC24 homolog C, COPII component): supportive (autosomal dominant, Orphanet) PMID:26608785
- RREB1 (ras responsive element binding protein 1): supportive (autosomal dominant, Orphanet) PMID:26608785
